L-histidine transmembrane export from vacuole
Gallus gallus, Gene Ontology annotations

The directed movement of L-histidine out of the vacuole, across the vacuolar membrane.

Identifier: GO:0089708
Parent terms: is a amino acid transmembrane export from vacuole; is a L-histidine transmembrane transport; is a L-histidine transport; is a basic amino acid transmembrane transport
Aspect: biological process
Evidence codes: IEA electronic annotation

Genes annotated directly (1):
- SLC15A4 (solute carrier family 15 member 4): involved in, IEA
